Organism: Homo sapiens
Source: Enrichr library lncHUB lncRNA Co-Expression
Set type: genes whose expression correlates most with the named gene across public RNA-seq samples
Resource: https://amp.pharm.mssm.edu/lnchub/

Genes (100):
- ZNF691 (zinc finger protein 691)
- HDAC7 (histone deacetylase 7)
- ZNF444 (zinc finger protein 444)
- PTCRA (pre T cell antigen receptor alpha)
- CBFA2T3 (CBFA2/RUNX1 partner transcriptional co-repressor 3)
- PPIL2 (peptidylprolyl isomerase like 2)
- GRAP2 (GRB2 related adaptor protein 2)
- E2F2 (E2F transcription factor 2)
- ZNRF1 (zinc and ring finger 1)
- NFATC3 (nuclear factor of activated T cells 3)
- CD1E (CD1e molecule)
- SNRPA (small nuclear ribonucleoprotein polypeptide A)
- STMN1 (stathmin 1)
- TMEM131L (transmembrane 131 like)
- KIF22 (kinesin family member 22)
- LCK (LCK proto-oncogene, Src family tyrosine kinase)
- CNPY3 (canopy FGF signaling regulator 3)
- LIMD2 (LIM domain containing 2)
- SH2D1A (SH2 domain containing 1A)
- ANP32A (acidic nuclear phosphoprotein 32 family member A)
- SASH3 (SAM and SH3 domain containing 3)
- OR10T2 (olfactory receptor family 10 subfamily T member 2)
- CD2 (CD2 molecule)
- LAT (linker for activation of T cells)
- PTMA (prothymosin alpha)
- SRRT (serrate, RNA effector molecule)
- TUBB (tubulin beta class I)
- RAG2 (recombination activating 2)
- PITPNM2 (phosphatidylinositol transfer protein membrane associated 2)
- PRKCQ (protein kinase C theta)
- MZB1 (marginal zone B and B1 cell specific protein)
- CD8B (CD8 subunit beta)
- TRAT1 (T cell receptor associated transmembrane adaptor 1)
- TBC1D10C (TBC1 domain family member 10C)
- ZNF496 (zinc finger protein 496)
- LTB (lymphotoxin beta)
- ACAP1 (ArfGAP with coiled-coil, ankyrin repeat and PH domains 1)
- SIT1 (signaling threshold regulating transmembrane adaptor 1)
- UBTF (upstream binding transcription factor)
- STK11IP (serine/threonine kinase 11 interacting protein)
- USP20 (ubiquitin specific peptidase 20)
- XRCC1 (X-ray repair cross complementing 1)
- CD8B2 (CD8B family member 2)
- OR10R2 (olfactory receptor family 10 subfamily R member 2)
- DNMT3A (DNA methyltransferase 3 alpha)
- HNRNPA0 (heterogeneous nuclear ribonucleoprotein A0)
- GMFG (glia maturation factor gamma)
- RHPN1 (rhophilin Rho GTPase binding protein 1)
- RNASEH2B (ribonuclease H2 subunit B)
- CD3E (CD3 epsilon subunit of T-cell receptor complex)
- HMGB2 (high mobility group box 2)
- GMEB1 (glucocorticoid modulatory element binding protein 1)
- C14orf93 (chromosome 14 open reading frame 93)
- CD1A (CD1a molecule)
- CHTOP (chromatin target of PRMT1)
- HNRNPA1L2 (heterogeneous nuclear ribonucleoprotein A1 like 2)
- SAFB (scaffold attachment factor B)
- CCDC71 (coiled-coil domain containing 71)
- UBASH3A (ubiquitin associated and SH3 domain containing A)
- NAT14 (N-acetyltransferase 14 (putative))
- BMF (Bcl2 modifying factor)
- ZNF428 (zinc finger protein 428)
- LZTS2 (leucine zipper tumor suppressor 2)
- CD3D (CD3 delta subunit of T-cell receptor complex)
- ELOVL4 (ELOVL fatty acid elongase 4)
- H1-10 (H1.10 linker histone)
- FBXL12 (F-box and leucine rich repeat protein 12)
- HNRNPA1L3 (heterogeneous nuclear ribonucleoprotein A1 like 3)
- GPSM3 (G protein signaling modulator 3)
- ADA (adenosine deaminase)
- YPEL1 (yippee like 1)
- TFDP2 (transcription factor Dp-2)
- NINL (ninein like)
- PVRIG (PVR related immunoglobulin domain containing)
- CARMIL2 (capping protein regulator and myosin 1 linker 2)
- ZCCHC3 (zinc finger CCHC-type containing 3)
- CD8A (CD8 subunit alpha)
- HMGN2 (high mobility group nucleosomal binding domain 2)
- NRF1 (nuclear respiratory factor 1)
- TMIGD2 (transmembrane and immunoglobulin domain containing 2)
- CD1B (CD1b molecule)
- CD3G (CD3 gamma subunit of T-cell receptor complex)
- TCF7 (transcription factor 7)
- CD247 (CD247 molecule)
- CCR9 (C-C motif chemokine receptor 9)
- ZAP70 (zeta chain of T cell receptor associated protein kinase 70)
- CEP128 (centrosomal protein 128)
- MTA3 (metastasis associated 1 family member 3)
- MTRFR (mitochondrial translation release factor in rescue)
- CD1C (CD1c molecule)
- SEPTIN1 (septin 1)
- PATZ1 (POZ/BTB and AT hook containing zinc finger 1)
- DNTT (DNA nucleotidylexotransferase)
- UCP2 (uncoupling protein 2)
- ARL5C (ARF like GTPase 5C)
- CXXC1 (CXXC finger protein 1)
- ITK (IL2 inducible T cell kinase)
- RAG1 (recombination activating 1)
- LEF1 (lymphoid enhancer binding factor 1)
- SLAMF1 (signaling lymphocytic activation molecule family member 1)

Gene set: BMF-AS1
